Organism: Homo sapiens
Source: Enrichr library DepMap WG CRISPR Screens Broad CellLines 2019
Set type: genes whose CRISPR knockout reduces the fitness of a cancer cell line
Resource: https://depmap.org/

Genes (335):
ABCB10, ABCG1, ABT1, ACD, ACLY, ACTR5, ADAR, ADCY3, ADSS2, AHCYL1, AKIRIN1, AP1G2, APC, ARF1, ARF6, ARHGEF7, ASB6, ASCL5, ATAD5, ATIC, ATP1B3, ATP5F1A, ATP5MG, ATP5MK, ATP5PB,
ATP5PF, ATP6V0D1, BET1, BOLA2, BRAP, BRAT1, C16orf86, C8orf33, CAD, CAMLG, CARS2, CASC3, CBLN1, CCDC12, CCDC137, CCDC144A, CCDC144NL, CCP110, CDK12, CDK2AP2, CEP68, CHTF18, CHTOP, CIAO2A, CIP2A,
CKS1B, CLDN7, CMTR2, COA5, COIL, COQ7, COX10, CSH2, CSNK2A3, CTU1, CWC25, CYP4F11, CYP4F2, DAXX, DCAF4, DCPS, DDX19B, DDX39B, DGCR8, DHFR2, DHX29, DHX35, DHX38, DIDO1, DLST,
DMRTA2, DMXL2, DNAJA1, DNMT1, DOCK7, DPH2, DPPA5, DPY30, DSCC1, DYRK1A, E2F1, E2F3, EGLN1, ELL3, ELMO2, ELOF1, ELP4, EMC2, EMC6, ENSA, ESPN, ESRRA, EXOC2, FAAP100, FAAP24,
FAM219A, FAM229A, FANCA, FANCF, FANCG, FANCL, FANCM, FDX1, FDX2, FECH, FOXK1, FPGS, FRG1, GEMIN2, GGT1, GLRX3, GOLGA6L10, GOLGA6L6, GOLGA8M, GON4L, GPATCH1, GPHRA, GPR137, GTF2H2, GTF3C3,
H2AC14, H2AC18, H2BC10, H2BC15, H3C11, H4C12, HAX1, HNRNPA2B1, HSP90AB1, ICMT, IDH3A, IER3IP1, INTS12, IPPK, IRX3, IST1, ITGB5, ITPK1, JUN, KIF18B, KIF2C, KRTAP19-3, LAMTOR1, LARP4, LEMD2,
LENG1, LIAS, LIG1, LIG3, LINC02875, LPAR2, LUC7L2, MAEA, MAP1LC3B, MAP3K11, MCM10, MCRS1, MED31, MEMO1, METTL23, MIMS1, MINDY2, MOK, MON2, MRPL23, MRPL37, MRPL44, MRPL46, MRPL47, MRPL51,
MRPS18C, MRPS28, MTRFR, MYCBP, NAA30, NBN, NCOA4, NDUFAF1, NDUFB5, NDUFS1, NDUFS3, NFYA, NPIPB5, NSMCE4A, NSRP1, NUFIP1, NUP37, NUP50, NUP58, OGDH, OGFOD1, OPA1, OR2A1, OR2A4, OR4M2,
OR4N2, OR4N4, OST4, PAICS, PAK2, PARL, PCDHA4, PCSK9, PDE12, PDZK1IP1, PEF1, PEX11B, PIGH, PIK3CD, POLE3, POLE4, POLG, POLQ, POLR1G, PRAMEF5, PRCC, PRDX1, PRKCSH, PRODH2, PRP4K,
PSMD9, PTCD1, RAB18, RAB35, RAB4A, RAC3, RAD1, RB1CC1, RBIS, RBM23, RBM33, RBX1, RELA, RFC1, RIF1, RNASEH2A, RPE65, RPIA, RPL13A, RPL26L1, RPL35A, RPUSD4, RRAGA, SAP130, SELENOK,
SERF2, SGPP1, SIVA1, SLC35A1, SLC39A10, SLC4A5, SLC4A7, SLX9, SMARCA5, SMG8, SNRPA, SP2, SPTSSA, SSB, ST20, STN1, STRA13, SUZ12, TADA1, TADA2B, TAF12, TAF13, TAF5L, TAF6L, TBC1D28,
TBL1XR1, TBP, TEFM, TFAP2C, TIE1, TIPARP, TIPRL, TMCO6, TMEM127, TMEM167A, TMEM208, TPM4, TRIM28, TRIM49C, TRIM9, TRIP13, TRIT1, TRMT10C, TRMT6, TRNP1, TROAP, TVP23C, TWF1, TYMS, UBE2C,
UBE2Q1, UBIAD1, UMPS, UQCR10, USP1, USP17L5, USP50, UTP6, UXS1, VPS16, VPS37C, VPS39, VPS4A, WASHC5, WDR48, WDR59, WDR83, WDR83OS, WDR88, WDTC1, WHAMM, WWTR1, XPOT, XRCC1, YPEL1,
YWHAZ, ZBTB7A, ZC3H11A, ZC3H13, ZFR, ZNF24, ZNF335, ZNF511, ZNF622, ZNF638

Gene set: MDA-MB-436
